# TG(20:1(11Z)/20:3n6/22:1(13Z))

Organism: Homo sapiens
Source: Harmonizome dataset HMDB Metabolites of Enzymes
Set type: metabolite
Association: protein-metabolite associations by manual literature curation
Measurement: association by literature curation

Genes (34):
PNLIPRP2 APOC3 LIPE PNPLA4 MOGAT1 LIPG MGLL LIPA CPT2 APOA1 DGAT1 APOE MOGAT3 APOB LPL MTTP CPT1A APOA4 CETP LIPF CD36 CES1 PNPLA3 DGAT2 CEL
PNLIPRP1 SLC27A1 PNLIP MOGAT2 CPT1B P4HB LIPC APOA5 PLB1

Link: http://www.hmdb.ca/metabolites/HMDB50644
